Organism: Mus musculus
Source: Enrichr library MGI Mammalian Phenotype Level 4 2024
Set type: genes associated with a phenotype
Resource: http://www.informatics.jax.org/

Genes (22):
- Esr2 (estrogen receptor 2 (beta))
- Sfrp2 (secreted frizzled-related protein 2)
- Ryr2 (ryanodine receptor 2, cardiac)
- Akap13 (A kinase anchor protein 13)
- Pla2g10 (phospholipase A2, group X)
- Esr1 (estrogen receptor 1 (alpha))
- Nos1 (nitric oxide synthase 1, neuronal)
- Mlip (muscular LMNA-interacting protein)
- Trpv1 (transient receptor potential cation channel, subfamily V, member 1)
- Itgb1bp2 (integrin beta 1 binding protein 2)
- Bnip3 (BCL2/adenovirus E1B interacting protein 3)
- Popdc2 (popeye domain containing 2)
- Gata4 (GATA binding protein 4)
- Ptgs2 (prostaglandin-endoperoxide synthase 2)
- Txnip (thioredoxin interacting protein)
- Olr1 (oxidized low density lipoprotein (lectin-like) receptor 1)
- Foxe3 (forkhead box E3)
- Popdc1 (popeye domain cAMP effector 1)
- Asph (aspartate-beta-hydroxylase)
- Egln1 (egl-9 family hypoxia-inducible factor 1)
- Ptgs1 (prostaglandin-endoperoxide synthase 1)
- Calm1 (calmodulin 1)

Set: Abnormal Response Of Heart To Induced Stress MP:0004484
